Gene list: Paragonimiasis
Species: Homo sapiens
Database: Enrichr library Rare Diseases AutoRIF Gene Lists
Set type: genes associated with a disease
Resource: https://amp.pharm.mssm.edu/geneshot/

Genes (39):
- ADA (adenosine deaminase)
- ANG (angiogenin)
- BID (BH3 interacting domain death agonist)
- BOC (BOC cell adhesion associated, oncogene regulated)
- C3 (complement C3)
- CASP3 (caspase 3)
- CCL17 (C-C motif chemokine ligand 17)
- CCR4 (C-C motif chemokine receptor 4)
- CD4 (CD4 molecule)
- CLC (Charcot-Leyden crystal galectin)
- COIL (coilin)
- CORT (cortistatin)
- DDT (D-dopachrome tautomerase)
- DEK (DEK proto-oncogene)
- F2 (coagulation factor II, thrombin)
- F3 (coagulation factor III, tissue factor)
- GAN (gigaxonin)
- GPI (glucose-6-phosphate isomerase)
- HP (haptoglobin)
- IL13 (interleukin 13)
- INHA (inhibin subunit alpha)
- JAK2 (Janus kinase 2)
- KIN (Kin17 DNA and RNA binding protein)
- KIT (KIT proto-oncogene, receptor tyrosine kinase)
- LAT (linker for activation of T cells)
- MAK (male germ cell associated kinase)
- MAL (mal, T cell differentiation protein (MAL blood group))
- MARS1 (methionyl-tRNA synthetase 1)
- MBP (myelin basic protein)
- NAGA (alpha-N-acetylgalactosaminidase)
- PEAK1 (pseudopodium enriched atypical kinase 1)
- REN (renin)
- RHO (rhodopsin)
- SAG (S-antigen visual arrestin)
- SP2 (Sp2 transcription factor)
- SRI (sorcin)
- TES (testin LIM domain protein)
- TPM3 (tropomyosin 3)
- TYR (tyrosinase)
